Organism: Homo sapiens
Source: Rat Genome Database disease ontology annotations
Evidence codes: IAGP association of genotype and phenotype; ISS sequence or structural similarity

Genes annotated directly (46):
- RNASEH2B (ribonuclease H2 subunit B): IAGP from ClinVar PMID:16845400
- PYCR2 (pyrroline-5-carboxylate reductase 2): IAGP from ClinVar PMID:25741868
- CLCN2 (chloride voltage-gated channel 2): ISS from MouseDO
- TH (tyrosine hydroxylase): IAGP from ClinVar PMID:25741868
- COL4A1 (collagen type IV alpha 1 chain): IAGP from ClinVar PMID:25741868
- RPS6KA3 (ribosomal protein S6 kinase A3): IAGP from ClinVar PMID:16879200
- ABCD1 (ATP binding cassette subfamily D member 1): IAGP from ClinVar PMID:11102997
- SCP2 (sterol carrier protein 2): IAGP from ClinVar PMID:25741868
- TUBB4A (tubulin beta 4A class IVa): IAGP from ClinVar; IAGP from ClinVar PMID:24785942; IAGP from ClinVar PMID:25741868
- MED12 (mediator complex subunit 12): IAGP from ClinVar PMID:25741868
- FUCA1 (alpha-L-fucosidase 1): IAGP from ClinVar PMID:10094192
- DARS2 (aspartyl-tRNA synthetase 2, mitochondrial): IAGP from ClinVar PMID:16199547
- GBE1 (1,4-alpha-glucan branching enzyme 1): IAGP from ClinVar PMID:25741868
- ARSA (arylsulfatase A): IAGP from ClinVar PMID:11777924; IAGP from ClinVar PMID:25741868
- POLG (DNA polymerase gamma, catalytic subunit): IAGP from ClinVar PMID:15477547
- AARS2 (alanyl-tRNA synthetase 2, mitochondrial): IAGP from ClinVar PMID:21549344; IAGP from ClinVar PMID:25741868
- NDUFB11 (NADH:ubiquinone oxidoreductase subunit B11): IAGP from ClinVar PMID:25741868
- CYP27A1 (cytochrome P450 family 27 subfamily A member 1): IAGP from ClinVar PMID:10406988
- ADGRG1 (adhesion G protein-coupled receptor G1): IAGP from ClinVar PMID:18414213
- CBS (cystathionine beta-synthase): IAGP from ClinVar PMID:10338090
- EIF2B1 (eukaryotic translation initiation factor 2B subunit alpha): IAGP from ClinVar PMID:25741868
- SLC25A10 (solute carrier family 25 member 10): IAGP from ClinVar PMID:25741868
- SDHAF1 (succinate dehydrogenase complex assembly factor 1): IAGP from ClinVar PMID:25741868
- MED13L (mediator complex subunit 13L): IAGP from ClinVar PMID:25741868
- MVK (mevalonate kinase): IAGP from ClinVar PMID:11313769
- PEX6 (peroxisomal biogenesis factor 6): IAGP from ClinVar PMID:25741868
- TARDBP (TAR DNA binding protein): IAGP from ClinVar PMID:18802454
- AFG3L2 (AFG3 like matrix AAA peptidase subunit 2): IAGP from ClinVar PMID:25741868
- EP300 (EP300 lysine acetyltransferase): IAGP from ClinVar PMID:25741868
- DARS1 (aspartyl-tRNA synthetase 1): IAGP from ClinVar PMID:25527264
- CSF1R (colony stimulating factor 1 receptor): IAGP from ClinVar PMID:22197934
- LAMB1 (laminin subunit beta 1): IAGP from ClinVar PMID:25741868
- STXBP1 (syntaxin binding protein 1): IAGP from ClinVar PMID:19557857
- RARS1 (arginyl-tRNA synthetase 1): IAGP from ClinVar PMID:25741868
- MTHFR (methylenetetrahydrofolate reductase): IAGP from ClinVar PMID:25741868
- ALDH5A1 (aldehyde dehydrogenase 5 family member A1): IAGP from ClinVar PMID:17576681
- POLR3A (RNA polymerase III subunit A): IAGP from ClinVar; IAGP from ClinVar PMID:16199547; IAGP from ClinVar PMID:21855841; 4 more
- POLR3B (RNA polymerase III subunit B): IAGP from ClinVar PMID:22036171; IAGP from ClinVar PMID:22036172
- ALG3 (ALG3 alpha-1,3- mannosyltransferase): IAGP from ClinVar PMID:25741868
- DEGS1 (delta 4-desaturase, sphingolipid 1): IAGP from ClinVar PMID:25741868
- ERCC6 (ERCC excision repair 6, chromatin remodeling factor): IAGP from ClinVar PMID:18628313
- KARS1 (lysyl-tRNA synthetase 1): IAGP from ClinVar PMID:25741868
- SPG11 (SPG11 vesicle trafficking associated, spatacsin): IAGP from ClinVar PMID:18079167; IAGP from ClinVar PMID:19105190; IAGP from ClinVar PMID:25741868
- EIF2B5 (eukaryotic translation initiation factor 2B subunit epsilon): IAGP from ClinVar PMID:25741868
- CPT2 (carnitine palmitoyltransferase 2): IAGP from ClinVar PMID:10090476
- CST3 (cystatin C): IAGP from ClinVar PMID:25741868

Genes annotated directly: IAGP from ClinVar (4):
LSM7 U2AF2 RNF216 ACER3

Further genes annotated to more specific terms (67):
- AARS1 (alanyl-tRNA synthetase 1)
- ACBD5 (acyl-CoA binding domain containing 5)
- ACOX1 (acyl-CoA oxidase 1)
- ACSBG1 (acyl-CoA synthetase bubblegum family member 1)
- ADAR (adenosine deaminase RNA specific)
- AIMP1 (aminoacyl tRNA synthetase complex interacting multifunctional protein 1)
- AIMP2 (aminoacyl tRNA synthetase complex interacting multifunctional protein 2)
- AQP4 (aquaporin 4)
- ARHGEF6 (Rac/Cdc42 guanine nucleotide exchange factor 6)
- ASPA (aspartoacylase)
- ATP11A (ATPase phospholipid transporting 11A)
- CHEK2 (checkpoint kinase 2)
- CLDN11 (claudin 11)
- CNP (2',3'-cyclic nucleotide 3' phosphodiesterase)
- CSPG4 (chondroitin sulfate proteoglycan 4)
- EIF2B2 (eukaryotic translation initiation factor 2B subunit beta)
- EIF2B3 (eukaryotic translation initiation factor 2B subunit gamma)
- EIF2B4 (eukaryotic translation initiation factor 2B subunit delta)
- ELMOD3 (ELMO domain containing 3)
- EPRS1 (glutamyl-prolyl-tRNA synthetase 1)
- FBP2 (fructose-bisphosphatase 2)
- FEZF2 (FEZ family zinc finger 2)
- GCDH (glutaryl-CoA dehydrogenase)
- GFAP (glial fibrillary acidic protein)
- GJC2 (gap junction protein gamma 2)
- GLUD1 (glutamate dehydrogenase 1)
- GPRC5B (G protein-coupled receptor class C group 5 member B)
- HEPACAM (hepatic and glial cell adhesion molecule)
- HIKESHI (heat shock protein nuclear import factor hikeshi)
- HMOX1 (heme oxygenase 1)
- HSPD1 (heat shock protein family D (Hsp60) member 1)
- HTRA1 (HtrA serine peptidase 1)
- HUWE1 (HECT, UBA and WWE domain containing E3 ubiquitin protein ligase 1)
- HYCC1 (hyccin PI4KA lipid kinase complex subunit 1)
- IFNG (interferon gamma)
- LMNB1 (lamin B1)
- MAL (mal, T cell differentiation protein (MAL blood group))
- MLC1 (modulator of VRAC current 1)
- MMP10 (matrix metallopeptidase 10)
- MMP2 (matrix metallopeptidase 2)
- MMP9 (matrix metallopeptidase 9)
- NKX6-2 (NK6 homeobox 2)
- NOTCH3 (notch receptor 3)
- PEX13 (peroxisomal biogenesis factor 13)
- PEX26 (peroxisomal biogenesis factor 26)
- PEX5 (peroxisomal biogenesis factor 5)
- PLEKHG2 (pleckstrin homology and RhoGEF domain containing G2)
- PLP1 (proteolipid protein 1)
- POLR1A (RNA polymerase I subunit A)
- POLR1C (RNA polymerase I and III subunit C)
- POLR3K (RNA polymerase III subunit K)
- RAG1 (recombination activating 1)
- RNASET2 (ribonuclease T2)
- RNF220 (ring finger protein 220)
- SLC35B2 (solute carrier family 35 member B2)
- SOD2 (superoxide dismutase 2)
- SPATA22 (spermatogenesis associated 22)
- SPG7 (SPG7 matrix AAA peptidase subunit, paraplegin)
- STAG3 (STAG3 cohesin complex component)
- TGFBR2 (transforming growth factor beta receptor 2)
- TIMP1 (TIMP metallopeptidase inhibitor 1)
- TMEM106B (transmembrane protein 106B)
- TMEM163 (transmembrane protein 163)
- TMEM63A (transmembrane protein 63A)
- TYMP (thymidine phosphorylase)
- UFM1 (ubiquitin fold modifier 1)
- VPS11 (VPS11 core subunit of CORVET and HOPS complexes)

Disease: leukodystrophy
A cerebral degeneration characterized by dysfunction of the white matter of the brain.
Identifier: DOID:10579
Parent terms: is a cerebral degeneration
Child terms with annotated genes: adult onset demyelinating leukodystrophy (5); hypomyelinating leukodystrophy (36); leukoencephalopathy with vanishing white matter (8); progressive leukoencephalopathy with ovarian failure (1); adult-onset leukoencephalopathy without lacunae (1); early childhood-onset progressive leukodystrophy (1); autosomal dominant adult-onset leukodystrophy without amyloid angiopathy (1); leukodystrophy and cerebellar atrophy (1); spastic ataxia 8 (1); megalencephalic leukoencephalopathy with subcortical cysts (4); adult-onset leukoencephalopathy with axonal spheroids and pigmented glia (2); retinal dystrophy with leukodystrophy (1); RNASET2-deficient cystic leukoencephalopathy (1); adrenoleukodystrophy (13); CADASIL (2); Canavan disease (5); Alexander disease (1); Childhood-Onset Remitting Leukodystrophy (1); Hereditary Diffuse Leukoencephalopathy with Spheroids 2 (1); LEUKODYSTROPHY AND ACQUIRED MICROCEPHALY WITH OR WITHOUT DYSTONIA (1)
